MLL3/4 complex
Xenopus laevis, Gene Ontology annotations

A protein complex that can methylate lysine-4 of histone H3, and which contains either of the protein subunits MLL3 or MLL4 in mammals, or equivalent in other species.

Identifier: GO:0044666
Synonyms: Trr/COMPASS-like complex
Parent terms: is a histone methyltransferase complex
Aspect: cellular component
Evidence codes: IEA electronic annotation

Genes annotated directly (1):
- kmt2c.S (lysine methyltransferase 2C S homeolog): part of, IEA
